GO term: RNA stabilization
Species: Rattus norvegicus
Database: Gene Ontology annotations
Description: Prevention of degradation of RNA molecules.
Identifier: GO:0043489
Parent terms: is a regulation of RNA stability; is a negative regulation of RNA catabolic process
Child terms with annotated genes: tRNA stabilization (5); mRNA stabilization (73); telomerase RNA stabilization (4)
Aspect: biological process
Evidence codes: IEA electronic annotation; ISO sequence orthology; ISS sequence or structural similarity

Genes annotated directly (6):
- Ago2 (argonaute RISC catalytic component 2): acts upstream of or within, ISO
- Igf2bp1 (insulin-like growth factor 2 mRNA binding protein 1): acts upstream of or within, ISO
- Igf2bp2 (insulin-like growth factor 2 mRNA binding protein 2): involved in, IEA
- Mettl3 (methyltransferase 3, N6-adenosine-methyltransferase complex catalytic subunit): involved in, IEA
- Naf1 (nuclear assembly factor 1 ribonucleoprotein): involved in, ISS; IEA; ISO
- Phax (phosphorylated adaptor for RNA export): involved in, IEA; ISO

Further genes annotated to more specific terms (79):
- Slc11a1 (solute carrier family 11 member 1)
- Elavl4 (ELAV like RNA binding protein 4)
- Ybx1 (Y box binding protein 1)
- Csde1 (cold shock domain containing E1)
- Rbm24 (RNA binding motif protein 24)
- Hnrnpc (heterogeneous nuclear ribonucleoprotein C)
- Tent5d (terminal nucleotidyltransferase 5D)
- Cfap161 (cilia and flagella associated protein 161)
- Dkc1 (dyskerin pseudouridine synthase 1)
- Meioc (meiosis specific with coiled-coil domain)
- Larp1bl (La ribonucleoprotein 1B like)
- Boll (boule RNA binding protein)
- Thrap3 (thyroid hormone receptor associated protein 3)
- Rbm47 (RNA binding motif protein 47)
- Pabpc1 (poly(A) binding protein, cytoplasmic 1)
- Hnrnpd (heterogeneous nuclear ribonucleoprotein D)
- Mapkapk2 (MAPK activated protein kinase 2)
- Dnd1 (DND microRNA-mediated repression inhibitor 1)
- Axin2 (axin 2)
- Tent5c (terminal nucleotidyltransferase 5C)
- Nrde2 (NRDE-2, necessary for RNA interference, domain containing)
- Nsun2 (NOP2/Sun RNA methyltransferase 2)
- Dicer1 (dicer 1 ribonuclease III)
- Zfp36 (zinc finger protein 36)
- Myd88 (MYD88, innate immune signal transduction adaptor)
- Rnh1 (ribonuclease/angiogenin inhibitor 1)
- Elavl1 (ELAV like RNA binding protein 1)
- Mettl14 (methyltransferase 14, N6-adenosine-methyltransferase non-catalytic subunit)
- Zar1 (zygote arrest 1)
- Ybx2 (Y box binding protein 2)
- Zc3h14 (zinc finger CCCH type containing 14)
- Gdnf (glial cell derived neurotrophic factor)
- Hnrnpu (heterogeneous nuclear ribonucleoprotein U)
- Prrc2a (proline-rich coiled-coil 2A)
- Adarb2 (adenosine deaminase RNA specific B2)
- L1td1 (LINE-1 type transposase domain containing 1)
- Igf2bp3 (insulin-like growth factor 2 mRNA binding protein 3)
- Vegfa (vascular endothelial growth factor A)
- Secisbp2 (SECIS binding protein 2)
- Rbm10 (RNA binding motif protein 10)
- Taf15 (TATA-box binding protein associated factor 15)
- Slfn2 (schlafen family member 2)
- Cryz (crystallin zeta)
- Traf3ip2 (Traf3 interacting protein 2)
- Nicol1 (NELL2 interacting cell ontogeny regulator 1)
- Cirbp (cold inducible RNA binding protein)
- Angel2 (angel homolog 2)
- Mettl1 (methyltransferase 1, tRNA methylguanosine)
- Paip1 (poly(A) binding protein interacting protein 1)
- E2f1 (E2F transcription factor 1)
- Eif4enif1 (eukaryotic translation initiation factor 4E nuclear import factor 1)
- Dazl (deleted in azoospermia-like)
- Trdmt1 (tRNA aspartic acid methyltransferase 1)
- Apobec1 (apolipoprotein B mRNA editing enzyme catalytic subunit 1)
- Ikbke (inhibitor of nuclear factor kappa B kinase subunit epsilon)
- Srsf1 (serine and arginine rich splicing factor 1)
- Parn (poly(A)-specific ribonuclease)
- Tardbp (TAR DNA binding protein)
- Tirap (TIR domain containing adaptor protein)
- Vip (vasoactive intestinal peptide)
- Hnrnpa0 (heterogeneous nuclear ribonucleoprotein A0)
- Tent5a (terminal nucleotidyltransferase 5A)
- Syncrip (synaptotagmin binding, cytoplasmic RNA interacting protein)
- Tent5b (terminal nucleotidyltransferase 5B)
- Rbm46 (RNA binding motif protein 46)
- Noct (nocturnin)
- Dhx9 (DExH-box helicase 9)
- Dhx36 (DEAH-box helicase 36)
- Fbll1 (fibrillarin like rRNA 2'-O-methyltransferase 1)
- Qki (QKI, KH domain containing RNA binding)
- Larp1 (La ribonucleoprotein 1, translational regulator)
- Ptbp1 (polypyrimidine tract binding protein 1)
- Mtor (mechanistic target of rapamycin kinase)
- Traf2 (Tnf receptor-associated factor 2)
- Traf5 (TNF receptor-associated factor 5)
- Fam76b (family with sequence similarity 76, member B)
- Fus (Fus RNA binding protein)
- Rbm38 (RNA binding motif protein 38)
- Prrc2b (proline-rich coiled-coil 2B)
